Organism: Mus musculus
Source: miEAA, GO Annotations indirect mature

microRNAs (5):
- mmu-miR-126a-5p
- mmu-miR-466d-5p
- mmu-miR-466i-5p
- mmu-miR-466k
- mmu-miR-466l-5p

microRNA set: regulation of transforming growth factor beta3 activation (GO:1901398)
